Signature: Manning02_624genes_ProteinKinases
Species: Homo sapiens
Database: GeneSigDB
Description: protein kinases : The protein kinase complement of the human genome
Tissue: ProteinKinases
Study organism: Human
Platform: N/A
Source paper: PMID 12471243, TableS21

Genes (371):
AAK1, ABL1, AC005301.5, AC008810.1, ACVR1, ACVR1B, ACVR1C, ACVR2A, ACVR2B, ADCK1, ADCK2, ADCK5, AKT1, AKT2, AKT3, AL109749.1, ALK, AMHR2, ARAF, ATM, ATR, AURKA, AURKC, AXL, BCKDK,
BCR, BLK, BMP2K, BMPR1A, BMPR1B, BMPR2, BMX, BRAF, BRD2, BRD3, BRD4, BRDT, BRSK1, BRSK2, BTK, BUB1, CAMK1, CAMK1G, CAMK2A, CAMK2B, CAMKK1, CAMKK2, CASK, CDC7, CDK10,
CDK13, CDK14, CDK15, CDK16, CDK17, CDK18, CDK2, CDK4, CDK5, CDK6, CDK7, CDK8, CDK9, CDKL1, CDKL2, CDKL3, CDKL4, CDKL5, CILK1, CIT, CLK1, CLK2, CLK3, CLK4, CLUL1,
COQ8A, CSK, CSNK1A1, CSNK1G2, CSNK2A1, CSNK2A2, DAPK1, DAPK2, DAPK3, DDR1, DDR2, DSTYK, DYRK1A, DYRK1B, DYRK2, DYRK3, DYRK4, EEF2K, EGFR, EIF2AK1, EIF2AK2, EPHA3, EPHA4, EPHA6, EPHA7,
EPHA8, EPHB2, EPHB6, ERBB3, ERLIN1, FASTK, FER, FES, FGFR1, FGFR2, FGFR3, FGFR4, FGR, FLT1, FLT3, FLT4, FRK, FYN, GAK, GCK, GRK3, GRK4, GRK7, GSK3A, GSK3B,
GUCY2C, GUCY2D, GUCY2F, HCK, HIPK1, HIPK2, HIPK3, HIPK4, HUNK, IGF1R, IKBKB, ILK, INSR, INSRR, IRAK1, IRAK2, IRAK3, IRAK4, ITK, JAK1, JAK2, JAK3, KDR, KIT, KSR1,
KSR2, LATS1, LATS2, LCK, LIMK1, LIMK2, LRRK1, LRRK2, LTK, LYN, MAK, MAP2K1, MAP2K2, MAP2K3, MAP2K4, MAP2K5, MAP2K6, MAP2K7, MAP3K1, MAP3K10, MAP3K13, MAP3K14, MAP3K2, MAP3K3, MAP3K4,
MAP3K5, MAP3K6, MAP3K7, MAP3K8, MAP3K9, MAP4K1, MAP4K3, MAP4K4, MAP4K5, MAPK1, MAPK10, MAPK14, MAPK3, MAPK6, MAPK8, MAPK9, MAPKAPK2, MAPKAPK3, MAPKAPK5, MARK1, MARK2, MARK3, MARK4, MAST1, MAST2,
MAST3, MAST4, MASTL, MATK, MELK, MET, MINK1, MKNK1, MKNK2, MLKL, MOK, MOS, MUSK, MYLK, MYLK2, MYO3A, MYO3B, NEK1, NEK10, NEK11, NEK2, NEK3, NEK4, NEK5, NEK6,
NEK7, NEK8, NEK9, NLK, NRBP1, NRBP2, NUAK1, NUMBL, OSR1, PAK1, PAK2, PAK3, PAK4, PAK5, PAK6, PASK, PBK, PDGFRA, PDGFRB, PDK1, PDK2, PDK3, PDK4, PIK3R4, PIM1,
PIM2, PIM3, PINK1, PKD1, PKMYT1, PKN1, PKN2, PKN3, PLK1, PLK2, PLK3, PLK4, PNCK, PRKACA, PRKCG, PRKCH, PRKCQ, PRKCZ, PRKD2, PRKD3, PRKG2, PRKX, PRKY, PRP4K, PSKH1,
PSKH2, PTK2B, PTK6, PTK7, RAF1, RET, RIOK1, RIOK2, RIOK3, RIPK1, RIPK2, RIPK3, RNASEL, ROCK1, ROCK2, ROR1, ROR2, ROS1, RPS6KA1, RPS6KA2, RPS6KA5, RPS6KA6, RPS6KB1, RPS6KC1, RYK,
SCYL1, SCYL2, SCYL3, SGK1, SGK2, SGK3, SLK, SMG1, SNRK, SPEG, SRC, SRMS, SRPK1, SRPK2, STK10, STK11, STK16, STK17B, STK24, STK25, STK3, STK33, STK35, STK38, STK4,
STRADA, STRADB, STYK1, SYK, TAF1, TAF1L, TBCK, TBK1, TEC, TEK, TEN1, TESK1, TESK2, TEX14, TGFBR1, TIE1, TLK1, TLK2, TNK1, TNK2, TRIB2, TRIB3, TRIO, TRPM6, TRPM7,
TRRAP, TSSK2, TSSK3, TSSK4, TTBK1, TTBK2, TTK, TTN, TXK, TYK2, TYRO3, ULK1, ULK2, ULK3, ULK4, VRK1, VRK2, VRK3, WNK1, WNK4, ZAP70
